# Response to antipsychotic treatment in schizophrenia (working memory)

Organism: Homo sapiens
Source: Harmonizome dataset GWAS Catalog SNP-Phenotype Associations
Set type: phenotype
Association: gene-phenotype associations by manual GWAS curation
Measurement: genetic association by data aggregation from genome-wide association and other genetic association studies

Genes (7):
ANKS1B DRD2 GPR137B CHST8 ADGRL3 LOC101928354 ITSN2

Link: https://www.ebi.ac.uk/gwas/search?query=Response to antipsychotic treatment in schizophrenia (working memory)
